Organism: Mus musculus
Source: Rat Genome Database disease ontology annotations
Further genes annotated only to more specific terms: 2342
Evidence codes: IAGP association of genotype and phenotype

Genes annotated directly (1):
- Fgfr3 (fibroblast growth factor receptor 3): IAGP from MouseDO

Disease: autosomal dominant disease
An autosomal genetic disease that is characterized by the presence of one disease-associated mutation of a gene which is sufficient to cause the disease.
Identifier: DOID:0050736
Parent terms: is a autosomal genetic disease
Child terms with annotated genes: idiopathic pulmonary fibrosis (76); lacrimoauriculodentodigital syndrome 1 (3); Hailey-Hailey disease (1); multiple endocrine neoplasia type 2A (6); Andersen-Tawil syndrome (1); Frasier syndrome (1); pachyonychia congenita (4); campomelic dysplasia (1); Loeys-Dietz syndrome (12); Costello syndrome (8); Carney complex (2); monilethrix (3); maturity-onset diabetes of the young (119); Charcot-Marie-Tooth disease type 3 (5); congenital adrenal insufficiency (1); familial medullary thyroid carcinoma (4); Ullrich congenital muscular dystrophy (4); autosomal dominant nonsyndromic deafness (73); ADULT syndrome (1); acrokeratosis verruciformis (1); advanced sleep phase syndrome (9); hereditary systemic amyloidosis 2 (3); hereditary systemic amyloidosis 1 (2); Cowden syndrome 1 (5); Bart-Pumphrey syndrome (1); Beare-Stevenson cutis gyrata syndrome (1); Birk-Barel syndrome (2); Birt-Hogg-Dube syndrome (3); Blau syndrome (1); brachydactyly-syndactyly syndrome (1); branchiooculofacial syndrome (2); Brooke-Spiegler syndrome (1); polycystic liver disease (12); spastic ataxia 1 (1); paraganglioma (75); juvenile polyposis syndrome (6); proximal symphalangism (2); tarsal-carpal coalition syndrome (1); multiple cutaneous and mucosal venous malformations (2); multiple synostoses syndrome (4); familial encephalopathy with neuroserpin inclusion bodies (2); Muckle-Wells syndrome (2); Townes-Brocks syndrome (2); autosomal dominant hypophosphatemic rickets (1); Charcot-Marie-Tooth disease axonal type 2JJ (1); myofibrillar myopathy 13 with rimmed vacuoles (1); congenital disorder of glycosylation type IIw (1); developmental and epileptic encephalopathy 112 (1); developmental and epileptic encephalopathy 114 (1); developmental and epileptic encephalopathy 119 (1); developmental and epileptic encephalopathy 120 (1); retinitis pigmentosa 102 (1); retinitis pigmentosa 103 (1); retinitis pigmentosa 104 (1); retinitis pigmentosa 105 (1); retinitis pigmentosa 106 (1); popliteal pterygium syndrome (3); autosomal dominant tubulointerstitial kidney disease (11); Timothy syndrome (1); amyotrophic lateral sclerosis type 1 (63)
